Organism: Mus musculus
Source: Gene Ontology annotations
Aspect: biological process
Evidence codes: IMP mutant phenotype; TAS traceable author statement

Genes annotated directly (2):
- Bdnf (brain derived neurotrophic factor): acts upstream of or within, IMP PMID:15844198
- Cntnap2 (contactin associated protein-like 2): involved in, TAS PMID:18987363

Further genes annotated to more specific terms (52):
Amigo1, App, Arhgap35, Bsg, Casp3, Casp6, Cdk5r1, Celsr3, Cnr1, Cntn2, Cntn5, Cntn6, Crtac1, Diaph1, Diaph2, Dscam, Dscaml1, Efna5, Efnb3, Emb, Epha3, Epha4, Epha5, Ephb2, Ephb3,
Ext1, Fezf2, Foxg1, Gap43, L1cam, Megf8, Myot, Mypn, Ncam1, Ndn, Nexn, Nptn, Nrcam, Nrp1, Plxnd1, Prtg, Ptprz1, Robo1, Robo2, Robo3, Rtn4, Sema3a, Sema5a, Tnfrsf21, Tnn,
Wnt5a, Ywhaz

GO term: neuron recognition
The process in which a neuronal cell in a multicellular organism interprets its surroundings.
Identifier: GO:0008038
Synonyms: neuronal cell recognition
Parent terms: is a cell recognition; part of neuron development
Child terms with annotated genes: axonal fasciculation (27); synaptic target recognition (3); axon choice point recognition (9); dendrite self-avoidance (14)
